Disease: hypotrichosis 13
Species: Homo sapiens
Database: Alliance of Genome Resources disease annotations
Description: A hypotrichosis that has material basis in a autosomal dominant mutation of the KRT71 gene on chromosome 12q13.13.
Identifier: DOID:0110710
Synonyms: HYPT13
Parent terms: is a autosomal dominant disease; is a hypotrichosis
Evidence codes: IAGP association of genotype and phenotype; IEA electronic annotation

Associated genes (1):
- KRT71 (keratin 71): implicated via orthology, IEA based on Krt71 (Mmu) | implicated, IAGP
